Organism: Drosophila melanogaster
Source: FlyEnrichr library GO Molecular Function 2018
Set type: genes annotated to a Gene Ontology molecular function

Genes (18):
Idgf6 kek1 Idgf1 Pvf2 dlg1 ths Idgf4 grk Pvf1 spi vn Idgf3 aos Pvf3 Idgf2 pyr bnl Idgf5

Set: growth factor receptor binding (GO:0070851)
